Organism: Caenorhabditis elegans
Source: WormEnrichr library InterPro Domains 2019
Set type: genes whose proteins contain a domain or belong to a family

Genes (9):
clec-160, clec-161, clec-162, clec-180, clec-87, clec-88, clec-91, irg-7, lat-2

Gene list: C-type lectin-like
